Organism: Homo sapiens
Source: Enrichr library Rummagene kinases
Set type: gene sets mined from supplementary tables of open-access papers
Resource: https://rummagene.com/

Genes (147):
- MMP15 (matrix metallopeptidase 15)
- PPFIA4 (PPFI scaffold protein A4)
- MOB3A (MOB kinase activator 3A)
- AGK (acylglycerol kinase)
- MRC2 (mannose receptor C-type 2)
- VANGL2 (VANGL planar cell polarity protein 2)
- AFAP1L1 (actin filament associated protein 1 like 1)
- NANOS1 (nanos C2HC-type zinc finger 1)
- IL18R1 (interleukin 18 receptor 1)
- CSPG5 (chondroitin sulfate proteoglycan 5)
- CREBL2 (cAMP responsive element binding protein like 2)
- GPRASP2 (G protein-coupled receptor associated sorting protein 2)
- PET117 (PET117 cytochrome c oxidase chaperone)
- KAT14 (lysine acetyltransferase 14)
- ZNF569 (zinc finger protein 569)
- SLC16A9 (solute carrier family 16 member 9)
- PLAGL2 (PLAG1 like zinc finger 2)
- CNTNAP2 (contactin associated protein 2)
- METTL15P1 (methyltransferase like 15 pseudogene 1)
- ENDOD1 (endonuclease domain containing 1)
- ZKSCAN4 (zinc finger with KRAB and SCAN domains 4)
- ANKRD1 (ankyrin repeat domain 1)
- NUTM2G (NUT family member 2G)
- DHRS4L2 (dehydrogenase/reductase 4 like 2)
- RASL10B (RAS like family 10 member B)
- ASPHD2 (aspartate beta-hydroxylase domain containing 2)
- CYP2R1 (cytochrome P450 family 2 subfamily R member 1)
- NUP205 (nucleoporin 205)
- TMEM98 (transmembrane protein 98)
- PLCH1 (phospholipase C eta 1)
- IFTAP (intraflagellar transport associated protein)
- ATP2B4 (ATPase plasma membrane Ca2+ transporting 4)
- FXYD6P3 (FXYD domain containing ion transport regulator 6 pseudogene 3)
- DHRS4 (dehydrogenase/reductase 4)
- TRMT10B (tRNA methyltransferase 10B)
- ITGA3 (integrin subunit alpha 3)
- MAP3K6 (mitogen-activated protein kinase kinase kinase 6)
- RAD52 (RAD52 DNA repair protein)
- PRX (periaxin)
- RBL1 (RB transcriptional corepressor like 1)
- ZKSCAN3 (zinc finger with KRAB and SCAN domains 3)
- INHBA (inhibin subunit beta A)
- FYCO1 (FYVE and coiled-coil domain autophagy adaptor 1)
- ZNF205 (zinc finger protein 205)
- TNS3 (tensin 3)
- G0S2 (G0/G1 switch 2)
- KLF11 (KLF transcription factor 11)
- SNAPIN (SNAP associated protein)
- HDAC8 (histone deacetylase 8)
- AGAP2 (ArfGAP with GTPase domain, ankyrin repeat and PH domain 2)
- YY2 (YY2 transcription factor)
- ICAM1 (intercellular adhesion molecule 1)
- ID1 (inhibitor of DNA binding 1)
- AKR1B10 (aldo-keto reductase family 1 member B10)
- WSCD1 (WSC domain sialate O sulfotransferase 1)
- B4GALT7 (beta-1,4-galactosyltransferase 7)
- HGSNAT (heparan-alpha-glucosaminide N-acetyltransferase)
- HSPA1A (heat shock protein family A (Hsp70) member 1A)
- MTMR1 (myotubularin related protein 1)
- RNF157 (ring finger protein 157)
- RPS6KA4 (ribosomal protein S6 kinase A4)
- OSBPL5 (oxysterol binding protein like 5)
- TESC (tescalcin)
- NUTM2A (NUT family member 2A)
- TUBGCP3 (tubulin gamma complex component 3)
- GALNT16 (polypeptide N-acetylgalactosaminyltransferase 16)
- EEF1AKMT2 (EEF1A lysine methyltransferase 2)
- MRAP2 (melanocortin 2 receptor accessory protein 2)
- NUTM2D (NUT family member 2D)
- FAN1 (FANCD2 and FANCI associated nuclease 1)
- GPRASP1 (G protein-coupled receptor associated sorting protein 1)
- EEFSEC (eukaryotic elongation factor, selenocysteine-tRNA specific)
- COQ3 (coenzyme Q3, methyltransferase)
- CELSR2 (cadherin EGF LAG seven-pass G-type receptor 2)
- NPL (N-acetylneuraminate pyruvate lyase)
- TCHP (trichoplein keratin filament binding)
- SEMA6D (semaphorin 6D)
- TAMM41 (TAM41 mitochondrial translocator assembly and maintenance homolog)
- AP1S3 (adaptor related protein complex 1 subunit sigma 3)
- CHMP6 (charged multivesicular body protein 6)
- NBAS (NBAS subunit of NRZ tethering complex)
- NUTM2E (NUT family member 2E)
- POMT2 (protein O-mannosyltransferase 2)
- CPS1 (carbamoyl-phosphate synthase 1)
- ARHGEF1 (Rho guanine nucleotide exchange factor 1)
- FBF1 (Fas binding factor 1)
- NUTM2B (NUT family member 2B)
- TMEM150C (transmembrane protein 150C)
- INO80C (INO80 complex subunit C)
- EFNB3 (ephrin B3)
- CFD (complement factor D)
- ANKRD40 (ankyrin repeat domain 40)
- CXXC5 (CXXC finger protein 5)
- RASGEF1A (RasGEF domain family member 1A)
- TMEM74 (transmembrane protein 74)
- SYTL4 (synaptotagmin like 4)
- WDR31 (WD repeat domain 31)
- MAP2K6 (mitogen-activated protein kinase kinase 6)
- ADAM22 (ADAM metallopeptidase domain 22)
- BCKDK (branched chain keto acid dehydrogenase kinase)
- DPH6 (diphthamine biosynthesis 6)
- NAAA (N-acylethanolamine acid amidase)
- TMEM132A (transmembrane protein 132A)
- DCP1B (decapping mRNA 1B)
- PIANP (PILR alpha associated neural protein)
- SYNE3 (spectrin repeat containing nuclear envelope family member 3)
- PGBD1 (piggyBac transposable element derived 1)
- TTYH2 (tweety family member 2)
- SAMD12 (sterile alpha motif domain containing 12)
- SLC35A1 (solute carrier family 35 member A1)
- CDH24 (cadherin 24)
- TMEM51 (transmembrane protein 51)
- METTL15 (methyltransferase 15, mitochondrial 12S rRNA N4-cytidine)
- CUL7 (cullin 7)
- KIF3C (kinesin family member 3C)
- KBTBD7 (kelch repeat and BTB domain containing 7)
- ADRA2C (adrenoceptor alpha 2C)
- ACSF3 (acyl-CoA synthetase family member 3)
- TACO1 (translational activator of cytochrome c oxidase I)
- CEP290 (centrosomal protein 290)
- ZNF580 (zinc finger protein 580)
- MICAL2 (microtubule associated monooxygenase, calponin and LIM domain containing 2)
- NIN (ninein)
- DNAJB14 (DnaJ heat shock protein family (Hsp40) member B14)
- MGAM (maltase-glucoamylase)
- PGBD2 (piggyBac transposable element derived 2)
- RAB15 (RAB15, member RAS oncogene family)
- ZNF32 (zinc finger protein 32)
- NYNRIN (NYN domain and retroviral integrase containing)
- FKTN (fukutin)
- PITPNM2 (phosphatidylinositol transfer protein membrane associated 2)
- FAM78A (family with sequence similarity 78 member A)
- NUTM2F (NUT family member 2F)
- CA12 (carbonic anhydrase 12)
- ESPNL (espin like)
- VTI1B (vesicle transport through interaction with t-SNAREs 1B)
- ARL10 (ARF like GTPase 10)
- TMOD2 (tropomodulin 2)
- VPS54 (VPS54 subunit of GARP complex)
- PRKCQ (protein kinase C theta)
- INSYN1 (inhibitory synaptic factor 1)
- STK33 (serine/threonine kinase 33)
- FXYD6 (FXYD domain containing ion transport regulator 6)
- ARMCX5-GPRASP2 (ARMCX5-GPRASP2 readthrough)
- MAN2C1 (mannosidase alpha class 2C member 1)
- DHRS4L1 (dehydrogenase/reductase 4 like 1 (pseudogene))
- AKR1B15 (aldo-keto reductase family 1 member B15)

Gene list: PMC9800263-mmc2.xlsx-Upregulated In HEK-Gene Name EPHA3
Study: PMC9800263
